microRNA set: GO0070588 calcium ion transmembrane transport
Species: Homo sapiens
Database: miEAA, miRWalk GO mature

microRNAs (26):
hsa-let-7b-5p, hsa-miR-100-5p, hsa-miR-106b-5p, hsa-miR-10a-5p, hsa-miR-124-3p, hsa-miR-130b-3p, hsa-miR-148b-3p, hsa-miR-155-5p, hsa-miR-16-5p, hsa-miR-17-5p, hsa-miR-183-5p, hsa-miR-192-5p, hsa-miR-196a-5p, hsa-miR-19a-3p, hsa-miR-19b-3p, hsa-miR-21-5p, hsa-miR-215-5p, hsa-miR-221-3p, hsa-miR-23a-3p, hsa-miR-26b-5p, hsa-miR-335-5p, hsa-miR-375-3p, hsa-miR-484, hsa-miR-562, hsa-miR-92a-3p,
hsa-miR-93-5p
